GO term: glyoxylate catabolic process
Species: Canis lupus familiaris
Database: Gene Ontology annotations
Description: The chemical reactions and pathways resulting in the breakdown of glyoxylate, the anion of glyoxylic acid, HOC-COOH.
Identifier: GO:0009436
Synonyms: glyoxylate breakdown; glyoxylate catabolism; glyoxylate degradation
Parent terms: is a aldehyde catabolic process; is a glyoxylate metabolic process; is a monocarboxylic acid catabolic process
Aspect: biological process
Evidence codes: IBA biological aspect of ancestor; IEA electronic annotation

Genes annotated directly (3):
- AGXT (alanine--glyoxylate and serine--pyruvate aminotransferase): involved in, IBA; IEA
- AGXT2 (alanine--glyoxylate aminotransferase 2): involved in, IBA; IEA
- HOGA1 (4-hydroxy-2-oxoglutarate aldolase 1): involved in, IBA; IEA
